# monoatomic cation homeostasis

Organism: Homo sapiens
Source: Harmonizome dataset GO Biological Process Annotations 2025
Set type: biological process
Association: gene-biological process associations from curated gene annotations
Measurement: association by literature curation

Genes (85):
- WNK1 (WNK lysine deficient protein kinase 1)
- SLC9B2 (solute carrier family 9 member B2)
- PSEN1 (presenilin 1)
- CYP4A11 (cytochrome P450 family 4 subfamily A member 11)
- UNC80 (unc-80 subunit of NALCN channel complex)
- KCNH2 (potassium voltage-gated channel subfamily H member 2)
- SCN7A (sodium voltage-gated channel alpha subunit 7)
- SLC39A8 (solute carrier family 39 member 8)
- SLC12A9 (solute carrier family 12 member 9)
- SLC4A11 (solute carrier family 4 member 11)
- WFS1 (wolframin ER transmembrane glycoprotein)
- CLDN16 (claudin 16)
- SLC39A14 (solute carrier family 39 member 14)
- HEPH (hephaestin)
- PSEN2 (presenilin 2)
- CIB3 (calcium and integrin binding family member 3)
- NEO1 (neogenin 1)
- TFR2 (transferrin receptor 2)
- FAM20A (FAM20A golgi associated secretory pathway pseudokinase)
- TRPV5 (transient receptor potential cation channel subfamily V member 5)
- CNNM4 (cyclin and CBS domain divalent metal cation transport mediator 4)
- SLC11A2 (solute carrier family 11 member 2)
- MINPP1 (multiple inositol-polyphosphate phosphatase 1)
- TMPRSS6 (transmembrane serine protease 6)
- CUTC (cutC copper transporter)
- TFRC (transferrin receptor)
- ASPH (aspartate beta-hydroxylase)
- CYP4F2 (cytochrome P450 family 4 subfamily F member 2)
- SLC12A8 (solute carrier family 12 member 8)
- SELENON (selenoprotein N)
- TF (transferrin)
- TRPV6 (transient receptor potential cation channel subfamily V member 6)
- SLC12A2 (solute carrier family 12 member 2)
- SLC8A1 (solute carrier family 8 member A1)
- SLC39A10 (solute carrier family 39 member 10)
- SLC12A6 (solute carrier family 12 member 6)
- TMTC2 (transmembrane O-mannosyltransferase targeting cadherins 2)
- ITPR3 (inositol 1,4,5-trisphosphate receptor type 3)
- SLC40A1 (solute carrier family 40 member 1)
- SLC39A6 (solute carrier family 39 member 6)
- SLC39A5 (solute carrier family 39 member 5)
- SNCA (synuclein alpha)
- CYBRD1 (cytochrome b reductase 1)
- XIAP (X-linked inhibitor of apoptosis)
- SCNN1B (sodium channel epithelial 1 subunit beta)
- COX11 (cytochrome c oxidase copper chaperone COX11)
- SLC12A3 (solute carrier family 12 member 3)
- HMOX1 (heme oxygenase 1)
- HJV (hemojuvelin BMP co-receptor)
- COMMD1 (copper metabolism domain containing 1)
- ABCC6 (ATP binding cassette subfamily C member 6)
- CNNM1 (cyclin and CBS domain divalent metal cation transport mediator 1)
- BMP6 (bone morphogenetic protein 6)
- PICALM (phosphatidylinositol binding clathrin assembly protein)
- TRPM7 (transient receptor potential cation channel subfamily M member 7)
- HFE (homeostatic iron regulator)
- CIB2 (calcium and integrin binding family member 2)
- TESMIN (testis expressed metallothionein like protein)
- MT3 (metallothionein 3)
- ZNHIT1 (zinc finger HIT-type containing 1)
- ANK3 (ankyrin 3)
- CYP11B2 (cytochrome P450 family 11 subfamily B member 2)
- SCNN1A (sodium channel epithelial 1 subunit alpha)
- SCNN1G (sodium channel epithelial 1 subunit gamma)
- S100A14 (S100 calcium binding protein A14)
- CYP4F12 (cytochrome P450 family 4 subfamily F member 12)
- ALPL (alkaline phosphatase, biomineralization associated)
- ATP13A2 (ATPase cation transporting 13A2)
- SLC11A1 (solute carrier family 11 member 1)
- CYP27B1 (cytochrome P450 family 27 subfamily B member 1)
- SLC12A4 (solute carrier family 12 member 4)
- JPH2 (junctophilin 2)
- SLC24A4 (solute carrier family 24 member 4)
- GPRIN1 (G protein regulated inducer of neurite outgrowth 1)
- SLC39A4 (solute carrier family 39 member 4)
- CAV1 (caveolin 1)
- HAMP (hepcidin antimicrobial peptide)
- SLC12A5 (solute carrier family 12 member 5)
- SLC12A7 (solute carrier family 12 member 7)
- CNNM3 (cyclin and CBS domain divalent metal cation transport mediator 3)
- CNNM2 (cyclin and CBS domain divalent metal cation transport mediator 2)
- ATP6V1B1 (ATPase H+ transporting V1 subunit B1)
- SLC39A12 (solute carrier family 39 member 12)
- SLC12A1 (solute carrier family 12 member 1)
- KCNA1 (potassium voltage-gated channel subfamily A member 1)

Link: http://amigo.geneontology.org/amigo/term/GO:0055080
